Gene list: A3P (HMDB00061)
Species: Homo sapiens
Database: Enrichr library HMDB Metabolites
Set type: enzymes and proteins linked to a metabolite
Resource: http://www.hmdb.ca/downloads

Genes (22):
BPNT1, CHST11, CHST12, CHST13, CHST3, CHST7, ENPP1, ENPP3, GAL3ST1, GALNAC4S6ST, HS3ST1, HS3ST2, HS3ST3A1, HS3ST3B1, HS3ST5, SULT1A2, SULT1A3, SULT1E1, SULT2A1, SULT2B1, TPST1, TPST2
